Gene set: 4-(2-Aminoethyl)benzenesulfonyl fluoride CTD 00000065
Species: Homo sapiens
Database: Enrichr library DSigDB
Set type: genes related to a drug: targets, kinase assay hits, perturbation signatures and literature links
Resource: http://tanlab.ucdenver.edu/DSigDB/DSigDBv1.0/

Genes (13):
- STC2 (stanniocalcin 2)
- TNFAIP6 (TNF alpha induced protein 6)
- CYP1A2 (cytochrome P450 family 1 subfamily A member 2)
- CYP2D6 (cytochrome P450 family 2 subfamily D member 6 (gene/pseudogene))
- BMP2 (bone morphogenetic protein 2)
- HMGA1 (high mobility group AT-hook 1)
- SHH (sonic hedgehog signaling molecule)
- CTNNB1 (catenin beta 1)
- ITGAM (integrin subunit alpha M)
- IL13RA2 (interleukin 13 receptor subunit alpha 2)
- INHBA (inhibin subunit beta A)
- TNFRSF11B (TNF receptor superfamily member 11b)
- STC1 (stanniocalcin 1)
